Organism: Caenorhabditis elegans
Source: TransmiR v3, ChIP-seq

Level 1: binding at a predicted promoter (30):
- cel-mir-1819
- cel-mir-1824
- cel-mir-1830
- cel-mir-2212
- cel-mir-2216
- cel-mir-2221
- cel-mir-230
- cel-mir-239a
- cel-mir-243
- cel-mir-246
- cel-mir-249
- cel-mir-34
- cel-mir-354
- cel-mir-356a
- cel-mir-47
- cel-mir-4930
- cel-mir-50
- cel-mir-51
- cel-mir-52
- cel-mir-53
- cel-mir-5549
- cel-mir-5595
- cel-mir-58a
- cel-mir-60
- cel-mir-73
- cel-mir-74
- cel-mir-76
- cel-mir-800
- cel-mir-84
- cel-mir-87

Level 2: binding at a promoter supported by high-throughput data (8):
cel-mir-2215, cel-mir-229, cel-mir-54, cel-mir-55, cel-mir-56, cel-mir-64, cel-mir-65, cel-mir-66

Transcription factor: ceh-28 (Homeobox protein ceh-28)
